Cell type: Trophectoderm cell, Trophectoderm
Species: Mus musculus
Database: CellMarker 2.0
Cell Ontology: CL:0002217
Papers: BET proteins are essential for the specification and maintenance of the epiblast lineage in mouse preimplantation embryos. BMC biology 2022 (PMID 35264162)
Tissue: Trophectoderm
Condition: normal

Marker genes (1):
- Cdx2 (caudal type homeobox 2): experiment (PMID 35264162)
